Gene set: ckap2
Species: Homo sapiens
Database: Harmonizome dataset GeneRIF Biological Term Annotations
Description: cytoskeleton associated protein 2. This gene encodes a cytoskeleton-associated protein that stabalizes microtubules and plays a role in the regulation of cell division. The encoded protein is itself regulated through phosphorylation at multiple serine and threonine residues. There is a pseudogene of this gene on chromosome 14. Alternative splicing results in multiple transcript variations. [provided by RefSeq, Nov 2013] (NCBI Entrez Gene Database, 26586)
Set type: biological term
Association: gene-biological term associations from literature-supported statements describing functions of genes
Measurement: association by literature curation

Genes (5):
CCNA2, CKAP2, RHOA, SEMA3B, SP1
